Organism: Mus musculus
Source: MSigDB 2026.2.Mm, Mammalian Phenotype Ontology

Members (74):
- Mkks (McKusick-Kaufman syndrome)
- Rest (RE1-silencing transcription factor)
- Pcdh15 (protocadherin 15)
- Pkhd1 (polycystic kidney and hepatic disease 1)
- Igf1r (insulin-like growth factor I receptor)
- Grxcr1 (glutaredoxin, cysteine rich 1)
- Sdccag8 (serologically defined colon cancer antigen 8)
- Alms1 (ALMS1, centrosome and basal body associated)
- Tmem138 (transmembrane protein 138)
- Cdh23 (cadherin related 23 (otocadherin))
- Cx3cr1 (C-X3-C motif chemokine receptor 1)
- Ptk7 (PTK7 protein tyrosine kinase 7)
- Wdpcp (WD repeat containing planar cell polarity effector)
- Tmem216 (transmembrane protein 216)
- Hsp90aa1 (heat shock protein 90, alpha (cytosolic), class A member 1)
- Spata7 (spermatogenesis associated 7)
- Inpp5e (inositol polyphosphate-5-phosphatase E)
- Wdr11 (WD repeat domain 11)
- Grxcr2 (glutaredoxin, cysteine rich 2)
- Anks6 (ankyrin repeat and sterile alpha motif domain containing 6)
- Ttll3 (tubulin tyrosine ligase-like family, member 3)
- Arl2bp (ADP-ribosylation factor-like 2 binding protein)
- Glis3 (GLIS family zinc finger 3)
- Cobl (cordon-bleu WH2 repeat)
- Dync2i2 (dynein 2 intermediate chain 2)
- Pkd1 (polycystin 1, transient receptor potential channel interacting)
- Cetn2 (centrin 2)
- Enkd1 (enkurin domain containing 1)
- Nphp1 (nephronophthisis 1 (juvenile) homolog (human))
- Dynll1 (dynein light chain LC8-type 1)
- Tmprss3 (transmembrane protease, serine 3)
- Cplane1 (ciliogenesis and planar polarity effector 1)
- Fgf10 (fibroblast growth factor 10)
- Pax8 (paired box 8)
- Myo6 (myosin VI)
- Cep152 (centrosomal protein 152)
- Cdk20 (cyclin dependent kinase 20)
- Gfy (golgi-associated olfactory signaling regulator)
- Bbs1 (Bardet-Biedl syndrome 1)
- Cep78 (centrosomal protein 78)
- Ppp1r35 (protein phosphatase 1, regulatory subunit 35)
- Ift88 (intraflagellar transport 88)
- Gorab (golgin, RAB6-interacting)
- Wwtr1 (WW domain containing transcription regulator 1)
- Cct2 (chaperonin containing TCP1 subunit 2)
- Cc2d2a (coiled-coil and C2 domain containing 2A)
- B9d1 (B9 protein domain 1)
- Cep164 (centrosomal protein 164)
- Osbpl2 (oxysterol binding protein-like 2)
- Atmin (ATM interactor)
- Chd7 (chromodomain helicase DNA binding protein 7)
- Cep55 (centrosomal protein 55)
- Ccp110 (centriolar coiled coil protein 110)
- Cep290 (centrosomal protein 290)
- Bbs2 (Bardet-Biedl syndrome 2)
- Pkd2 (polycystin 2, transient receptor potential cation channel)
- Bbs4 (Bardet-Biedl syndrome 4)
- Nek9 (NIMA (never in mitosis gene a)-related expressed kinase 9)
- Agtpbp1 (ATP/GTP binding protein 1)
- Fam161a (family with sequence similarity 161, member A)
- Arhgap35 (Rho GTPase activating protein 35)
- Ush1g (USH1 protein network component sans)
- Nphp3 (nephronophthisis 3 (adolescent))
- Cib2 (calcium and integrin binding family member 2)
- Pcare (photoreceptor cilium actin regulator)
- Tctn3 (tectonic family member 3)
- Celsr1 (cadherin, EGF LAG seven-pass G-type receptor 1)
- Mks1 (MKS transition zone complex subunit 1)
- Intu (inturned planar cell polarity protein)
- Gpsm2 (G-protein signalling modulator 2 (AGS3-like, C. elegans))
- 4933427D14Rik (RIKEN cDNA 4933427D14 gene)
- Pdzd7 (PDZ domain containing 7)
- Ttc8 (tetratricopeptide repeat domain 8)
- Tmem67 (transmembrane protein 67)

Gene set: MP_ABNORMAL_NONMOTILE_PRIMARY_CILIUM_MORPHOLOGY
any structural anomaly of a primary cilium which contains a variable array of axonemal microtubules but does not contain molecular motors; nonmotile primary cilia are found on many different cell types and function as sensory organelles that concentrate and organize sensory signaling molecules
Exact source: MP:0013205
